# Nelfb (negative elongation factor complex member B) (part 1 of 3)

Organism: Mus musculus
Source: TFLink, small- and large-scale evidence

Targets (7745):
1110004F10Rik, 1500011B03Rik, 1700001O22Rik, 1700010I14Rik, 1700056E22Rik, 1810010H24Rik, 1810024B03Rik, 1810062G17Rik, 2010109A12Rik, 2010315B03Rik, 2200002D01Rik, 2210016L21Rik, 2310022A10Rik, 2310033P09Rik, 2310057M21Rik, 2410002F23Rik, 2510039O18Rik, 2610021A01Rik, 2700049A03Rik, 2810021J22Rik, 2810408A11Rik, 3110001I22Rik, 3300002I08Rik, 4833439L19Rik, 4930503L19Rik,
4930519P11Rik, 4930524J08Rik, 4930550C14Rik, 4930553M12Rik, 4931422A03Rik, 4933406P04Rik, 4933427D14Rik, 4933430I17Rik, 6430548M08Rik, 6430550D23Rik, 6820408C15Rik, 9130008F23Rik, 9430015G10Rik, 9530068E07Rik, A330017A19Rik, A430033K04Rik, A730061H03Rik, A830005F24Rik, A930004D18Rik, A930033H14Rik, AA474408, Aaas, Aacs, Aagab, Aamp,
Aar2, Aars1, Aars2, Aarsd1, Aasdh, Aasdhppt, Aatf, Abat, Abca1, Abca17, Abca3, Abcb10, Abcb1b, Abcb7, Abcc10, Abcc5, Abcd1, Abcd3, Abce1, Abcf1, Abcf2, Abcf3, Abcg2, Abhd10, Abhd11,
Abhd12, Abhd13, Abhd14a, Abhd14b, Abhd16a, Abhd17a, Abhd17b, Abhd18, Abhd2, Abhd4, Abhd5, Abhd6, Abi1, Abi2, Abitram, Abraxas1, Abraxas2, Abt1, Abtb1, Abtb2, Abtb3, Acaa1a, Acaa2, Acaca, Acad10,
Acad11, Acad12, Acad9, Acadm, Acadsb, Acap2, Acap3, Acat1, Acat2, Acat3, Acbd3, Acbd4, Acbd5, Acbd6, Accs, Acer3, Acin1, Ackr3, Acly, Aco1, Acot13, Acot2, Acot7, Acot8, Acot9,
Acox1, Acox3, Acp1, Acp2, Acsf3, Acsl1, Acsl3, Acsl4, Actb, Actg1, Actl6a, Actn1, Actn3, Actn4, Actr10, Actr3, Actr3b, Actr5, Actr6, Acy1, Acyp1, Adam10, Adam11, Adam15, Adam19,
Adam23, Adam9, Adamts1, Adamts10, Adamts5, Adamts6, Adamtsl5, Adar, Adarb1, Adat1, Adat3, Adck1, Adck5, Adcy9, Add1, Add3, Adgre5, Adgrg1, Adgrl2, Adipor1, Adm, Adnp2, Adpgk, Adprh, Adprm,
Adprs, Adrb2, Adrm1, Adsl, Adss2, Aebp1, Aebp2, Aen, Afap1, Afdn, Aff1, Afg3l2, Aftph, Aga, Agap3, Agbl3, Agfg1, Agfg2, Aggf1, Ago2, Ago3, Agpat1, Agpat4, Agpat5, Agrn,
Agtpbp1, Ahctf1, Ahcyl1, Ahcyl2, Ahdc1, Ahi1, Ahnak, Ahsa1, Ahsa2, Aida, Aifm2, Aig1, Aimp1, Aimp2, Aip, Airim, Ak5, Ak6, Akap1, Akap12, Akap13, Akap7, Akap8, Akap8l, Akap9,
Akip1, Akirin1, Akirin2, Akr1a1, Akr1b1, Akr7a5, Akt1, Akt1s1, Akt2, Aktip, Alad, Alas1, Aldh16a1, Aldh18a1, Aldh3a2, Aldh4a1, Aldh6a1, Aldh7a1, Aldh9a1, Aldoa, Alg1, Alg10, Alg11, Alg12, Alg13,
Alg14, Alg2, Alg3, Alg5, Alg6, Alg8, Alg9, Alkbh1, Alkbh3, Alkbh4, Alkbh5, Alkbh6, Alkbh7, Alkbh8, Als2, Alyref, Alyref2, Amacr, Amd1, Amigo3, Ammecr1l, Amn1, Amot, Amotl1, Amotl2,
Ampd2, Amz2, Anapc1, Anapc10, Anapc11, Anapc15, Anapc2, Anapc4, Anapc5, Anapc7, Angel2, Angptl2, Angptl8, Ank2, Ankfy1, Ankhd1, Ankle1, Ankle2, Ankmy2, Ankra2, Ankrd1, Ankrd10, Ankrd13a, Ankrd16, Ankrd17,
Ankrd24, Ankrd26, Ankrd27, Ankrd37, Ankrd39, Ankrd40, Ankrd42, Ankrd50, Ankrd52, Ankrd54, Ankrd9, Anks3, Anks6, Ankzf1, Anln, Ano10, Anp32a, Anp32e, Antkmt, Antxr1, Antxr2, Anxa1, Anxa2, Anxa3, Anxa4,
Anxa5, Anxa6, Aox1, Ap1ar, Ap1b1, Ap1g2, Ap1m1, Ap1s1, Ap1s2, Ap2a1, Ap2a2, Ap2b1, Ap2m1, Ap2s1, Ap3b1, Ap3d1, Ap3s1, Ap3s2, Ap4b1, Ap4e1, Ap4m1, Ap5b1, Ap5m1, Ap5s1, Ap5z1,
Apaf1, Apbb1, Apbb3, Apc, Apeh, Apex1, Aph1a, Aph1b, Api5, Apip, Aplp2, Apmap, Apobec1, Apobec3, Apon, Apoo, Apool, App, Appl1, Appl2, Aprt, Aptx, Aqr, Ar, Araf,
Arap1, Arb2a, Arc, Arcn1, Arel1, Arf1, Arf2, Arf3, Arf5, Arf6, Arfgap1, Arfgap2, Arfgap3, Arfgef2, Arfip1, Arfip2, Arfrp1, Arg2, Arglu1, Arhgap1, Arhgap10, Arhgap12, Arhgap17, Arhgap18, Arhgap19,
Arhgap21, Arhgap26, Arhgap28, Arhgap29, Arhgap35, Arhgap4, Arhgap42, Arhgdia, Arhgdib, Arhgef10, Arhgef11, Arhgef17, Arhgef18, Arhgef19, Arhgef25, Arid3b, Arid4a, Arid4b, Arid5a, Arid5b, Arih1, Arih2, Ark2n, Arl1, Arl10,
Arl13b, Arl14ep, Arl15, Arl16, Arl2, Arl2bp, Arl3, Arl4a, Arl4c, Arl4d, Arl5a, Arl5b, Arl6, Arl6ip1, Arl6ip4, Arl6ip6, Arl8a, Arl8b, Armc1, Armc10, Armc2, Armc6, Armc7, Armc8, Armc9,
Armcx1, Armcx2, Armcx5, Armcx6, Arnt, Arpc1a, Arpc1b, Arpc2, Arpc3, Arpc4, Arpc5l, Arpin, Arpp19, Arrb2, Arrdc1, Arrdc2, Arrdc3, Arv1, Arvcf, Asah1, Asap3, Asb1, Asb13, Asb15, Asb3,
Asb6, Asb7, Asb8, Ascc2, Ascc3, Asf1a, Asf1b, Ash1l, Ash2l, Asl, Asns, Asnsd1, Asph, Asphd2, Aspscr1, Asrgl1, Aste1, Asxl1, Atad1, Atad2b, Atad5, Atat1, Ate1, Atf1, Atf2,
Atf3, Atf4, Atf6, Atf6b, Atf7, Atf7ip, Atg10, Atg101, Atg12, Atg13, Atg16l1, Atg2a, Atg3, Atg4a, Atg4b, Atg4d, Atg5, Atg7, Atg9a, Atic, Atl2, Atl3, Atm, Atn1, Atosb,
Atox1, Atp10a, Atp10d, Atp11b, Atp13a3, Atp1a1, Atp1b1, Atp1b3, Atp2a2, Atp2b1, Atp2c1, Atp5f1a, Atp5f1b, Atp5f1c, Atp5f1d, Atp5if1, Atp5mc1, Atp5mc2, Atp5mc3, Atp5me, Atp5mf, Atp5mg, Atp5mj, Atp5mk, Atp5pb,
Atp5pd, Atp5pf, Atp5po, Atp6ap1, Atp6ap2, Atp6v0a1, Atp6v0a2, Atp6v0b, Atp6v0c, Atp6v0d1, Atp6v0e, Atp6v1a, Atp6v1b2, Atp6v1c1, Atp6v1d, Atp6v1e1, Atp6v1f, Atp6v1g1, Atp6v1g2, Atp6v1h, Atp7a, Atp7b, Atp8b2, Atp9b, Atpaf2,
Atpsckmt, Atr, Atraid, Atrip, Atrn, Atrx, Atxn1, Atxn10, Atxn2, Atxn2l, Atxn3, Atxn7l1, Atxn7l3, Atxn7l3b, AU040320, AU041133, Aunip, Aup1, Aurka, Aurkaip1, Aurkb, Avl9, Avpi1, Axdnd1, Axin1,
Axin2, Axl, AY074887, Azin1, Azin2, B230217C12Rik, B230307C23Rik, B2m, B3galnt2, B3galt1, B3galt6, B3gat3, B3glct, B4galt1, B4galt3, B4galt6, B4galt7, B630019K06Rik, B9d2, Babam1, Bace1, Bach1, Bad, Bag1, Bag3,
Bag4, Bag5, Bag6, Bahcc1, Baiap2, Bak1, Bambi, Banp, Bap1, Bard1, Batf2, Baz1a, Baz1b, Baz2b, Bbc3, Bbs1, Bbs10, Bbs4, Bbs5, Bbx, BC024978, BC025920, BC029722, BC049762, Bcap31,
Bcar1, Bcas2, Bcas3, Bccip, Bckdha, Bckdhb, Bckdk, Bcl10, Bcl2l1, Bcl2l11, Bcl2l2, Bcl6, Bcl7b, Bcl7c, Bcl9, Bclaf1, Bcor, Bdnf, Bdp1, Becn1, Bet1, Bfar, Bgn, Bhlhb9, Bhlhe40,
Bicd1, Bicdl1, Bid, Bin1, Bin3, Birc2, Birc3, Birc5, Birc6, Bivm, Blcap, Blm, Blmh, Bloc1s2, Bloc1s4, Bloc1s6, Bltp1, Bltp3a, Blvra, Blvrb, Bmal1, Bmp2k, Bmpr1a, Bmpr2, Bms1,
Bmyc, Bnip2, Bnip3, Bnip3l, Boc, Bod1, Bod1l, Bola1, Bola2, Bola3, Bop1, Bora, Borcs6, Borcs8, Bpgm, Bphl, Bpnt1, Bpnt2, Bptf, Braf, Brap, Brat1, Brca1, Brca2, Brcc3,
Brd1, Brd10, Brd2, Brd3, Brd4, Brd7, Brd8, Brd9, Brf1, Brf2, Bri3, Brip1, Brix1, Brk1, Brme1, Brms1, Brox, Brpf3, Brwd1, Brwd3, Bsdc1, Bsg, Bst2, Btaf1, Btbd1,
Btbd10, Btbd2, Btbd3, Btbd6, Btbd7, Btbd8, Btf3l4, Btg1, Btg2, Bub1, Bub1b, Bub3, Bud13, Bud23, Bud31, Bysl, Bzw2, C1d, C1galt1c1, C1qbp, C1s1, C2, C2cd2, C2cd2l, C2cd5,
C3, C8g, Ca11, Ca13, Ca7, Caap1, Cab39, Cab39l, Cabyr, Cacfd1, Cachd1, Cacna1b, Cacna1c, Cacnb1, Cacng2, Cactin, Cacul1, Cacybp, Cad, Calcoco1, Calcrl, Cald1, Calhm2, Calhm5, Calm1,
Calm2, Calm3, Calr, Calr3, Calu, Camk1, Camk1d, Camk2d, Camk2g, Camkk2, Camkmt, Caml, Camsap2, Camta2, Cant1, Canx, Cap1, Capn10, Capn15, Capn7, Capns1, Caprin1, Caprin2, Capza2, Capzb,
Carf, Carhsp1, Carm1, Carmil1, Carnmt1, Carns1, Cars1, Cars2, Casc3, Cask, Caskin2, Casp2, Casp3, Casp6, Casp8, Casp8ap2, Casp9, Cast, Castor2, Cat, Catsper2, Catspere2, Cav1, Cav2, Cavin1,
Cavin3, Cavin4, Cbfa2t2, Cbfb, Cbl, Cblb, Cbll1, Cbr1, Cbr4, Cbx1, Cbx4, Cbx5, Cbx6, Cbx8, Cby1, Cc2d1a, Cc2d1b, Ccar2, Ccdc107, Ccdc117, Ccdc12, Ccdc125, Ccdc127, Ccdc134, Ccdc137,
Ccdc138, Ccdc146, Ccdc15, Ccdc157, Ccdc159, Ccdc17, Ccdc171, Ccdc174, Ccdc186, Ccdc25, Ccdc28a, Ccdc28b, Ccdc32, Ccdc34, Ccdc39, Ccdc47, Ccdc51, Ccdc57, Ccdc59, Ccdc61, Ccdc62, Ccdc71, Ccdc73, Ccdc74a, Ccdc80,
Ccdc82, Ccdc85b, Ccdc86, Ccdc87, Ccdc9, Ccdc92, Ccdc93, Ccdc97, Cchcr1, Ccin, Ccl2, Ccl25, Ccl27a, Ccl7, Ccm2, Ccn1, Ccn2, Ccn4, Ccn5, Ccna2, Ccnb1, Ccnb2, Ccnd1, Ccnd2, Ccnd3,
Ccndbp1, Ccne1, Ccne2, Ccnf, Ccng1, Ccng2, Ccnh, Ccni, Ccnj, Ccnk, Ccnl1, Ccnl2, Ccno, Ccnq, Ccnt1, Ccnt2, Ccnyl1, Ccpg1, Ccs, Ccsap, Ccser2, Cct2, Cct3, Cct5, Cct6b,
Cct8, Ccz1, Cd151, Cd164, Cd1d1, Cd24a, Cd274, Cd2ap, Cd2bp2, Cd300lb, Cd320, Cd44, Cd63, Cd81, Cd82, Cd9, Cdadc1, Cdan1, Cdc123, Cdc14a, Cdc14b, Cdc16, Cdc20, Cdc23, Cdc25a,
Cdc25c, Cdc26, Cdc27, Cdc37, Cdc37l1, Cdc40, Cdc42, Cdc42bpb, Cdc42ep1, Cdc42ep4, Cdc42se1, Cdc42se2, Cdc45, Cdc50a, Cdc6, Cdc7, Cdca2, Cdca3, Cdca4, Cdca5, Cdca7, Cdca8, Cdh13, Cdh6, Cdin1,
Cdip1, Cdipt, Cdiptos, Cdk1, Cdk10, Cdk11b, Cdk12, Cdk13, Cdk16, Cdk17, Cdk2, Cdk20, Cdk2ap1, Cdk4, Cdk5, Cdk5rap1, Cdk5rap3, Cdk7, Cdk8, Cdkal1, Cdkl3, Cdkn1a, Cdkn1b, Cdkn2aip, Cdkn2b,
Cdkn2d, Cdnf, Cdo1, Cdpf1, Cdr2, Cdr2l, Cdt1, Cdv3, Cdyl, Cdyl2, Cebpa, Cebpb, Cebpd, Cebpz, Cebpzos, Celf1, Cemip, Cemip2, Cenatac, Cenpa, Cenpc1, Cenpf, Cenph, Cenpi, Cenpk,
Cenpl, Cenpm, Cenpn, Cenpo, Cenpp, Cenps, Cenpt, Cenpu, Cenpw, Cenpx, Cep104, Cep112, Cep120, Cep131, Cep152, Cep19, Cep192, Cep20, Cep250, Cep290, Cep295, Cep41, Cep55, Cep57, Cep57l1,
Cep68, Cep70, Cep76, Cep78, Cep83, Cep85, Cep85l, Cep89, Cep95, Cep97, Cept1, Cers4, Cers5, Cers6, Cert1, Cetn2, Cetn3, Cetn4, Cfap119, Cfap20dc, Cfap210, Cfap298, Cfap300, Cfap36, Cfap46,
Cfap52, Cfap57, Cfap61, Cfap69, Cfap74, Cfap97, Cfap97d1, Cfdp1, Cfl1, Cflar, Cgas, Cggbp1, Cgnl1, Cgrrf1, Chaf1a, Chaf1b, Chchd1, Chchd2, Chchd3, Chchd5, Chchd7, Chd2, Chd4, Chd6, Chd9,
Chek1, Chek2, Cherp, Chfr, Chid1, Chka, Chkb, Chmp1a, Chmp2a, Chmp2b, Chmp3, Chmp4b, Chmp5, Chmp6, Chmp7, Chn1, Chordc1, Chp1, Chpf2, Chpt1, Chrac1, Chst1, Chst12, Chst14, Chst7,
Chtf18, Chtf8, Chtop, Chuk, Churc1, Ciao2b, Ciao3, Ciapin1, Ciart, Cib1, Cibar1, Cic, Cideb, Cilk1, Cinp, Cip2a, Cipc, Cirbp, Cirsr, Cisd1, Cisd2, Cit, Cited2, Ciz1, Ckap2,
Ckap2l, Ckap4, Ckb, Cklf, Cks1b, Cks2, Clasrp, Clba1, Clcc1, Clcf1, Clcn4, Clcn6, Clcn7, Cldn34c1, Cldnd1, Clec16a, Clec2d, Clhc1, Clic1, Clic4, Clip3, Clk1, Clk2, Clk4, Cln6,
Cln8, Clns1a, Clp1, Clpb, Clpp, Clptm1, Clptm1l, Clpx, Clspn, Clstn3, Clta, Cltc, Clu, Clybl, Cmc1, Cmc2, Cmc4, Cmpk1, Cmtm3, Cmtm7, Cmtr1, Cmtr2, Cnbd2, Cnbp, Cnih4,
Cnn3, Cnnm1, Cnnm3, Cnot1, Cnot3, Cnot4, Cnot6, Cnot6l, Cnot7, Cnot9, Cnp, Cnppd1, Cnpy3, Cnpy4, Cnst, Cntd1, Cntln, Cntrl, Cntrob, Coa3, Coa4, Coa5, Coa6, Coa7, Coa8,
Cobll1, Cog2, Cog3, Cog4, Cog5, Cog6, Cog8, Coil, Col12a1, Col16a1, Col1a1, Col1a2, Col3a1, Col5a1, Col6a2, Col6a3, Col7a1, Col8a1, Colec12, Commd1, Commd10, Commd1b, Commd2, Commd3, Commd4,
Commd5, Commd6, Commd7, Commd8, Commd9, Comtd1, Cop1, Copa, Copb1, Copb2, Cope, Copg1, Copg2, Cops2, Cops3, Cops4, Cops5, Cops6, Cops7b, Cops8, Cops9, Copz1, Coq10b, Coq2, Coq4,
Coq5, Coq6, Coq7, Coq8b, Coq9, Coro1a, Coro1b, Coro7, Cotl1, Cox10, Cox11, Cox14, Cox16, Cox17, Cox18, Cox19, Cox20, Cox4i1, Cox5b, Cox5b-ps, Cox6a1, Cox6b1, Cox6c, Cox7a2, Cox7a2l,
Cox7b, Cox7c, Cox8a, Coxfa4, Cpap, Cpd, Cpe, Cpeb2, Cpeb3, Cplane1, Cpne1, Cpne2, Cpne3, Cpped1, Cpsf1, Cpsf2, Cpsf4, Cpsf6, Cpsf7, Cpt2, Cptp, Cramp1, Crat, Crbn, Crcp,
Creb1, Creb3l2, Crebl2, Crebrf, Crebzf, Creg1, Creld2, Crem, Crim1, Cript, Crk, Crkl, Crlf3, Crls1, Crnkl1, Crocc, Crot, Crtc1, Crtc2, Cry2, Cryl1, Cryz, Cryzl1, Cs, Csde1,
Cse1l, Csf1, Csk, Csnk1a1, Csnk1d, Csnk1g1, Csnk1g2, Csnk1g3, Csnk2a1, Csnk2a2, Cspg4, Cspp1, Csrnp2, Csrp1, Csrp2, Cst3, Cstad, Cstb, Cstf1, Cstf2, Cstf2t, Cstf3, Ctbp1, Ctbp2, Ctbs,
Ctc1, Ctcf, Ctdnep1, Ctdp1, Ctdsp2, Ctf1, Cth, Ctnnb1, Ctnnbl1, Ctnnd1, Ctns, Ctps1, Ctsa, Ctsb, Ctsd, Ctsl, Cttn, Cttnbp2nl, Ctu1, Ctu2, Cuedc1, Cul2, Cul3, Cul4a, Cul4b,
Cul5, Cul7, Cuta, Cutc, Cux1, Cwc15, Cwc22, Cwc25, Cwc27, Cwf19l2, Cx3cl1, Cxadr, Cxcl1, Cxcl12, Cxcl5, Cxxc1, Cyb561, Cyb561a3, Cyb561d1, Cyb561d2, Cyb5a, Cyb5b, Cyb5d1, Cyb5d2, Cyb5r4,
Cyb5rl, Cyba, Cybc1, Cyc1, Cycs, Cyfip1, Cyp1b1, Cyp20a1, Cyp2j6, Cyp46a1, Cyp4f13, Cyp4f16, Cyp4f17, Cyp51, Cyren, Cys1, Cyth1, Cyth2, Cyth3, Cytip, Czib, D17H6S53E, D2hgdh, D3Ertd751e, D630036H23Rik,
D8Ertd738e, Daam1, Dab2, Dab2ip, Dad1, Dag1, Daglb, Dap, Dap3, Dapk3, Dapp1, Dars1, Dars2, Daxx, Dazap1, Dazap2, Dbf4, Dbi, Dbil5, Dbnl, Dbr1, Dbt, Dcaf1, Dcaf10, Dcaf11,
Dcaf12, Dcaf13, Dcaf15, Dcaf17, Dcaf6, Dcaf7, Dcaf8, Dcakd, Dcbld1, Dcbld2, Dck, Dclk1, Dclre1b, Dcp1b, Dcp2, Dcph1, Dcps, Dctn1, Dctn2, Dctn3, Dctn4, Dctn5, Dctn6, Dcun1d2, Dcun1d3,
Dcun1d4, Dcun1d5, Dcxr, Dda1, Ddb2, Ddhd1, Ddhd2, Ddi2, Ddias, Ddit3, Ddit4, Ddost, Ddr1, Ddrgk1, Ddt, Ddx1, Ddx10, Ddx11, Ddx17, Ddx18, Ddx21, Ddx23, Ddx24, Ddx27, Ddx31,
Ddx39a, Ddx39b, Ddx3x, Ddx41, Ddx42, Ddx46, Ddx47, Ddx49, Ddx50, Ddx51, Ddx52, Ddx54, Ddx55, Ddx56, Ddx6, Deaf1, Decr1, Dedd, Def6, Def8, Dek, Dele1, Dennd10, Dennd11, Dennd4b,
Dennd4c, Dennd5a, Dennd6a, Dennd6b, Denr, Depdc5, Depp1, Dera, Derl1, Derl2, Derpc, Desi1, Desi2, Dexi, Dffa, Dffb, Dgat1, Dgat2, Dgcr6, Dgcr8, Dgkd, Dgkq, Dglucy, Dguok, Dhcr24,
Dhcr7, Dhdds, Dhfr, Dhodh, Dhps, Dhrs13, Dhrs7, Dhrs7b, Dhrs9, Dhtkd1, Dhx15, Dhx16, Dhx29, Dhx30, Dhx34, Dhx35, Dhx36, Dhx37, Dhx8, Dhx9, Diablo, Diaph1, Dicer1, Dido1, Dimt1,
Dip2a, Dip2b, Dipk1b, Dipk2a, Dis3, Dis3l, Disp1, Disp2, Dixdc1, Dkc1, Dlat, Dlc1, Dld, Dlg1, Dlg3, Dlg4, Dlgap4, Dlst, Dlx1, Dlx4, Dmac1, Dmac2, Dmap1, Dmtf1, Dmxl1,
Dnaaf10, Dnaaf19, Dnaaf4, Dnaaf5, Dnai1, Dnai2, Dnai7, Dnaja1, Dnaja2, Dnaja3, Dnajb1, Dnajb11, Dnajb12, Dnajb2, Dnajb4, Dnajb5, Dnajb6, Dnajb9, Dnajc11, Dnajc13, Dnajc15, Dnajc16, Dnajc17, Dnajc18, Dnajc19,
Dnajc2, Dnajc21, Dnajc24, Dnajc25, Dnajc27, Dnajc28, Dnajc30, Dnajc4, Dnajc5, Dnajc7, Dnajc8, Dnajc9, Dnal1, Dnal4, Dnali1, Dnase1l1, Dnase2a, Dnhd1, Dnlz, Dnm1, Dnm1l, Dnm2, Dnmt1, Dnph1, Dnttip1,
Dnttip2, Dock4, Dock6, Dock9, Dohh, Dok1, Donson, Dop1a, Dpcd, Dpf2, Dph1, Dph2, Dph3, Dph6, Dph7, Dpm1, Dpm2, Dpm3, Dpp3, Dpp7, Dpp8, Dpp9, Dpy19l1, Dpy19l3, Dpy19l4,
Dr1, Dram2, Drc10, Drc2, Drc3, Drg1, Drg2, Drosha, Dscc1, Dsn1, Dst, Dstn, Dstyk, Dtd2, Dtl, Dtnbp1, Dtx2, Dtx3, Dtx3l, Dtymk, Dus1l, Dus2, Dus4l, Dusp1, Dusp12,
Dusp16, Dusp19, Dusp22, Dusp3, Dusp4, Dusp5, Dusp6, Dut, Dvl2, Dvl3, Dym, Dync1h1, Dync1i2, Dync1li1, Dync1li2, Dync2h1, Dync2i1, Dync2li1, Dynll1, Dynll2, Dynlrb1, Dynlt1, Dynlt2b, Dynlt3, Dyrk3,
Dysf, Dzank1, Dzip1l, Dzip3, E030030I06Rik, E130116L18Rik, E130208F15Rik, E2f1, E2f3, E2f4, E2f7, E4f1, Eaf1, Eaf2, Eapp, Ebag9, Ebf1, Ebf3, Ebna1bp2, Ebp, Ebpl, Ecd, Ece1, Ece2, Ech1,
Echdc1, Echs1, Eci1, Eci2, Ecm1, Ecpas, Ecsit, Ect2, Edc3, Edc4, Edem1, Edem2, Edem3, Edrf1, Eea1, Eed, Eef1a1, Eef1akmt1, Eef1akmt2, Eef1akmt4, Eef1b2, Eef1d, Eef1e1, Eef1g, Eef2,
Eef2k, Eefsec, Eeig1, Efcab11, Efcab14, Efcab7, Efemp2, Efhd2, Efl1, Efna1, Efna4, Efnb1, Efnb2, Efr3a, Eftud2, Egf, Egfl7, Egfr, Egln1, Egr1, Ehbp1, Ehd2, Ehd3, Ehd4, Ehmt1,
Ehmt2, Ei24, Eid1, Eid2b, Eif1, Eif1a, Eif1ax, Eif2a, Eif2ak1, Eif2ak2, Eif2ak4, Eif2b1, Eif2b2, Eif2b3, Eif2b4, Eif2b5, Eif2d, Eif2s1, Eif2s2, Eif2s3x, Eif3a, Eif3b, Eif3c, Eif3d, Eif3e,
Eif3f, Eif3g, Eif3h, Eif3i, Eif3j1, Eif3k, Eif3l, Eif3m, Eif4a1, Eif4a2, Eif4a3, Eif4b, Eif4e, Eif4e2, Eif4ebp1, Eif4ebp2, Eif4enif1, Eif4g1, Eif4g2, Eif4g3, Eif4h, Eif5, Eif5a, Eif5b, Eif6,
Elac2, Elavl1, Elf1, Elf2, Ell, Ell2, Elmo2, Elmod2, Elmod3, Eloa, Elovl1, Elovl5, Elovl6, Elovl7, Elp1, Elp2, Elp3, Elp4, Elp5, Elp6, Emc1, Emc10, Emc2, Emc3, Emc4,
Emc6, Emc7, Emc8, Emc9, Emd, Eme1, Eme2, Emg1, Emilin1, Eml4, Eml6, Emp1, Emp3, Emsy, Emx2, Enc1, Endog, Endov, Engase, Enkur, Eno1, Eno4, Enoph1, Enox2, Enpep,
Enpp4, Ensa, Entpd1, Entpd6, Entpd7, Entr1, Entrep3, Eny2, Ep300, Ep400, Epas1, Epb41l1, Epb41l2, Epc1, Epdr1, Epg5, Epha2, Epha4, Epha7, Ephb3, Ephx1, Epm2aip1, Epn3, Epo, Epop,
Eprs1, Eps15l1, Eps8, Eral1, Erbb2, Ercc1, Ercc3, Ercc4, Ercc5, Ercc6, Ercc6l, Ercc6l2, Ercc8, Ereg, Erg28, Ergic1, Ergic2, Ergic3, Erh, Eri1, Eri2, Erich1, Erich2, Erlec1, Erlin1,
Erlin2, Ermp1, Ern1, Ero1a, Ero1b, Erp29, Erp44, Errfi1, Esco1, Esco2, Esd, Esf1, Espl1, Ess2, Esyt1, Esyt2, Etaa1, Etf1, Etfb, Etfbkmt, Etfdh, Etfrf1, Ethe1, Etnk1, Ets2,
Etv3, Etv5, Etv6, Evc, Evc2, Evi5l, Evl, Ewsr1, Exd1, Exo5, Exoc2, Exoc3, Exoc4, Exoc5, Exoc6b, Exoc7, Exoc8, Exog, Exosc1, Exosc2, Exosc3, Exosc4, Exosc5, Exosc7, Exosc8,
Exosc9, Ext1, Ext2, Extl2, Extl3, Eya3, Ezh1, Ezh2, Ezr, F2r, F3, F8, F8a, Faah, Faap100, Faap20, Faap24, Fabp5, Fadd, Fads3, Faf1, Faf2, Faim, Fam107b, Fam110a,
Fam110b, Fam111a, Fam114a2, Fam120a, Fam120b, Fam120c, Fam133b, Fam135a, Fam13b, Fam149a, Fam149b, Fam151b, Fam161b, Fam168a, Fam168b, Fam174a, Fam174c, Fam180a, Fam185a, Fam193a, Fam193b, Fam204a, Fam20b, Fam20c, Fam216a,
Fam219a, Fam219b, Fam221a, Fam222a, Fam222b, Fam227a, Fam227b, Fam229b, Fam241a, Fam32a, Fam3a, Fam3c, Fam43a, Fam50b, Fam53a, Fam53c, Fam72a, Fam76a, Fam76b, Fam89b, Fam8a1, Fam90a1b, Fam91a1, Fam98a, Fam98b,
Fan1, Fanca, Fancb, Fancc, Fancd2, Fance, Fancf, Fanci, Fancl, Far1, Farp2, Farsa, Farsb, Fasn, Fastk, Fastkd1, Fastkd2, Fastkd3, Fastkd5, Fat1, Fau, Fbf1, Fbh1, Fbl, Fbln2,
Fbn1, Fbrsl1, Fbxl12, Fbxl13, Fbxl18, Fbxl19, Fbxl20, Fbxl4, Fbxl5, Fbxl6, Fbxl8, Fbxl9, Fbxo10, Fbxo17, Fbxo22, Fbxo24, Fbxo25, Fbxo28, Fbxo3, Fbxo30, Fbxo33, Fbxo36, Fbxo38, Fbxo42, Fbxo45,
Fbxo46, Fbxo48, Fbxo5, Fbxo9, Fbxw11, Fbxw17, Fbxw2, Fbxw5, Fbxw7, Fbxw8, Fcf1, Fcgrt, Fcho2, Fchsd1, Fchsd2, Fcsk, Fdft1, Fdps, Fdx1, Fdx2, Fdxacb1, Fdxr, Fech, Fem1a, Fem1b,
Fem1c, Fen1, Fermt2, Ferry3, Fez1, Fez2, Fgd1, Fgf7, Fgfr1, Fgfr1op2, Fh1, Fhip1b, Fhip2b, Fhl4, Fhod1, Fibp, Ficd, Fign, Fignl1, Filip1l, Fip1l1, Fis1, Fitm2, Fiz1, Fkbp10,
Fkbp11, Fkbp15, Fkbp1a, Fkbp1b, Fkbp3, Fkbp7, Fkbp8, Fkbpl, Fktn, Flad1, Flcn, Flii, Flna, Flrt2, Flrt3, Flvcr1, Flvcr2, Fmc1, Fmn1, Fmnl3, Fn1, Fn3krp, Fnbp1, Fnbp1l, Fnbp4,
Fndc3a, Fndc3b, Fndc4, Fnip1, Fnip2, Fnta, Fntb, Focad, Fos, Fosl2, Foxc1, Foxd1, Foxj2, Foxj3, Foxk1, Foxk2, Foxm1, Foxo1, Foxo3, Foxo4, Foxp1, Foxred1, Foxred2, Fpgt, Frg1,
Frg2f1, Frmd4a, Frmd6, Frmd8, Frs2, Frs3, Fryl, Fscn1, Fstl1, Fth1, Ftl1, Fto, Ftsj1, Ftsj3, Fubp1, Fubp3, Fuca1, Fundc2, Fuom, Fus, Fut10, Fut8, Fuz, Fv1, Fxr1,
Fxr2, Fxyd5, Fyco1, Fyn, Fyttd1, Fzd2, Fzd4, Fzd5, Fzd7, Fzd8, Fzr1, G2e3, G3bp1, G3bp2, G6pdx, Gaa, Gab2, Gabarapl1, Gabbr1, Gabpb1, Gabre, Gadd45a, Gadd45b, Gadd45g, Gak,
Gale, Galk1, Galk2, Galm, Galns, Galnt2, Galnt9, Galr3, Galt, Gamt, Gan, Ganab, Ganc, Gapdh, Gapvd1, Gar1, Garem1, Garin5a, Garre1, Gars1, Gart, Gas1, Gas2, Gata2, Gatad2a,
Gatad2b, Gatb, Gatc, Gatd1, Gatd3a, Gba1, Gba2, Gcat, Gcc1, Gcc2, Gcdh, Gcfc2, Gch1, Gclc, Gclm, Gcnt4, Gcsh, Gdap2, Gdf11, Gdf9, Gdi1, Gdnf, Gdpd1, Gdpgp1, Gem,
Gemin2, Gemin4, Gemin5, Gemin6, Gemin7, Gemin8, Get3, Get4, Gfer, Gfm1, Gfm2, Gfod2, Gfpt1, Gfra2, Gfus, Gga2, Gga3, Ggct, Ggcx, Ggnbp1, Ggnbp2, Ggps1, Ggt7, Ghdc, Ghitm,
Gid4, Gigyf2, Gin1, Ginm1, Gins1, Gins2, Gins3, Gins4, Gipc1, Git2, Gja1, Gjc1, Gk, Gk5, Glb1, Glb1l, Glcci1, Glce, Gle1, Glg1, Gli3, Glipr2, Glis1, Glis2, Glis3,
Glmn, Glmp, Glod4, Glrx, Glrx3, Glrx5, Gls, Gls2, Glt8d2, Gltp, Glud1, Glul, Glyr1, Gm10643, Gm10644, Gm10699, Gm10778, Gm10840, Gm10941, Gm11042, Gm11175, Gm12258, Gm14326, Gm20390, Gm20403,
Gm20431, Gm20441, Gm20458, Gm20503, Gm20517, Gm20521, Gm20708, Gm20715, Gm21974, Gm21992, Gm26920, Gm26938, Gm26965, Gm27021, Gm28036, Gm28041, Gm28043, Gm28044, Gm28047, Gm28539, Gm28557, Gm28778, Gm29427, Gm29609, Gm2a,
Gm3336, Gm3604, Gm3625, Gm42688, Gm42791, Gm42878, Gm42957, Gm43552, Gm43738, Gm44503, Gm49342, Gm49486, Gm5447, Gm5475, Gm5617, Gm6034, Gm7008, Gm9776, Gm9903, Gm9922, Gm9949, Gm9958, Gmcl1, Gmds, Gmeb2,
Gmfg, Gmip, Gmnn, Gmppa, Gmppb, Gmpr2, Gmps, Gna11, Gna13, Gnai2, Gnai3, Gnaq, Gnas, Gnb1l, Gnb2, Gne, Gng10, Gng2, Gng7, Gnl2, Gnl3, Gnl3l, Gnpat, Gnpda1, Gnpda2,
Gnpnat1, Gnptg, Gns, Golga1, Golga2, Golga3, Golga4, Golga5, Golga7, Golgb1, Golim4, Golm2, Golph3, Golt1b, Gon4l, Gopc, Gorab, Gorasp1, Gorasp2, Gosr1, Gosr2, Got1, Got2, Gpam, Gpat4,
Gpatch1, Gpatch11, Gpatch2, Gpatch2l, Gpatch3, Gpatch4, Gpatch8, Gpbp1l1, Gpd1l, Gpd2, Gphn, Gphr, Gpi1, Gpkow, Gpn1, Gpn2, Gpn3, Gpr107, Gpr108, Gpr137, Gpr155, Gpr173, Gpr19, Gpr63, Gpr85
